# gamma-tubulin complex

Organism: Sus scrofa
Source: Gene Ontology annotations
Aspect: cellular component
Evidence codes: IBA biological aspect of ancestor; IEA electronic annotation

A multiprotein complex composed of gamma-tubulin and other non-tubulin proteins. Gamma-tubulin complexes are localized to microtubule organizing centers, and play an important role in the nucleation of microtubules. The number and complexity of non-tubulin proteins associated with these complexes varies between species.

Genes annotated directly (3):
- TUBGCP3 (tubulin gamma complex component 3): part of, IBA
- TUBGCP6 (tubulin gamma complex component 6): part of, IBA
- TUBGCP5 (tubulin gamma complex component 5): part of, IBA

Genes annotated directly: part of, IEA (4):
BLOC1S2 TUBG2 TOPORS MARK4

Further genes annotated to more specific terms (3):
- CDK5RAP2 (CDK5 regulatory subunit associated protein 2)
- NME7 (NME/NM23 family member 7)
- MZT1 (mitotic spindle organizing protein 1)

Identifier: GO:0000930
Parent terms: is a protein-containing complex; part of microtubule organizing center
Child terms with annotated genes: gamma-tubulin ring complex (6)
